# TET2 (tet methylcytosine dioxygenase 2)

Organism: Homo sapiens
Source: ChEA3 tissue library, ovary
Content: genes co-expressed with the factor in samples of this tissue

Co-expressed genes (300):
RP11-495P10.10, RRN3P2, ATAD2B, KIF27, FRY, MOGAT1, GDPD4, CYP2B7P, LYST, GAPT, PSG8, HTR4, ANKRD18CP, KIR2DS4, OR51L1, PTPRO, CCDC83, SLC9A9, OR2M7, ANKRD55, AL078584.1, OR11H2, TRGV8, LRRC9, OR6A2,
NUP210L, OR51A2, GOLGA6C, DCDC1, GTF2IP5, OR51A4, BMS1P1, CES5A, XRN1, ZC3H11B, KPRP, TXNDC8, OR13F1, CCDC144BP, NDST4, MGAM, POTEI, BMS1P17, PLGLB1, STXBP5L, CRB1, SHOC1, PPM1E, USH2A, PDZK1P1,
OTOGL, RNASE2, CCDC73, PIWIL2, GOLGA6D, BEST3, GOLGA6A, PRMT8, KCNU1, PAPOLB, AC108868.3, COL6A6, NPIPB8, FMO9P, OR52K2, WASHC2EP, RNASE3, EPB42, RP11-1223D19.1, ATP8B4, TMC3, TRAV26-1, DAO, P2RY13, SMG1P1,
CT55, VWA3B, HFM1, LRP1B, NEK1, SMG1P3, TRPM6, HYDIN, CNTRL, OR1S2, RP11-632K20.7, ANKRD30B, CASP5, ANKRD36, BMS1P9, TRBV25-1, PMP2, BPIFA4P, DNM3, BLTP1, FAM153B, CNTNAP3B, SMG1, ANKRD36C, CCDC158,
LRRC37A11P, NPIPB9, NME9, NAIP, OR8D1, RPL9P18, CNOT6L, KLHL2P1, VWA8, LRRC37A3, OR2T34, SPATA31C1, TG, LRRC37A4P, CTAGE6, GLRA1, NBPF10, NBPF11, ADGRG7, ATP13A4, DNAH9, OR2T7, ZNF658B, SLC36A3, ANKRD20A3P,
RP4-614C10.3, IMPG1, ZNF804B, SCAPER, DNAH12, MYO1H, RP11-213G2.3, OR52N3P, DNAI3, ABCA5, HTR1E, OR5A1, OR10A3, ZNG1E, ULK4P2, RP11-345J4.1, TDRD1, OR11H1, OR52B6, DNAH6, BMS1P4, TRIM51FP, ZP2, ANKRD31, RTL4,
HERC1, PSG6, KIR2DL4, SMG1P6, TRDMT1, BPI, MYCBP2, PATE1, SMG1P5, VPS13B, CHIA, ANKRD20A7P, UBE2Q2P1, NF1P7, ANKUB1, RP11-114H24.2, CEACAM8, CXorf65, CNTNAP5, IL26, LRRC37A2, TRGJ1, TRGJ2, ENAM, UBE2Q2P6,
ABCA10, AL356053.1, ZNF962P, PGLYRP3, MGAM2, POTEB, SPATA16, LRTM3, OR4N3P, OR52E8, OR1D2, BMS1P11, PRAMEF20, TRIM51, OR2M2, SPDYE7P, AF165138.7, OR2L5, CTD-2132H18.5, OR1B1, GPR139, SEC63P1, OR2L2, OR52I2, CR1L,
KIR3DL2, LRRC37A17P, AK9, FMO6P, SLC22A24, PLET1, PDS5B, CTD-3187F8.12, ZNF417, ZNF658, GSTA5, OR4K8P, OR2W1, OR51K1P, CLEC12A, ENTHD1, AC171558.2, BMS1P2, TRIM64C, DEFB108B, RP11-51L5.5, DNAH3, RGPD6, CABS1, OR2M4,
TRIM51CP, OR6K6, ZNF705CP, OR6N2, ZNF705B, RGPD5, GPX5, RP11-513D4.1, OR2L13, OR2T1, SLC4A4, CD200R1, CCNYL3, BCLAF1P2, OR1L4, DEFB104B, OR4K15, TMPRSS11F, DEFB107B, RP11-360D2.1, COL19A1, RP11-652G5.2, OR56A5, CXorf51B, OR56B1,
BMS1P3, OR6Y1, DEFB119, RP11-119D9.4, KLRF1, CH17-262O2.2, POTEE, PRAMEF22, KLHL1, OR10H4, DEFB107A, LRRC72, INTS4P2, UBTFL5, LALBA, SLC9C2, TCP11X2, LIPN, CFAP141, SEMG2, ZNG1F, BPIFC, AC079395.1, OR4H12P, KRTAP25-1,
DEFB109B, OR6K2, RP11-56P9.11, OR1L1, BTG4, OR10J3, PRAMEF15, OR2T27, AC125634.1, OTOA, PARGP1, KIR3DL1, NXF5, RP11-163O19.10, KIR3DP1, OR51G1, DEFB104A, RP11-632K20.2, ZNF285CP, OR51A7, OR10T2, TPTE2P3, PKHD1, NOSTRIN, OR2M3
